Organism: Homo sapiens
Source: miEAA, miRPathDB GO Molecular function mature

microRNAs (8):
- hsa-miR-1233-5p
- hsa-miR-134-3p
- hsa-miR-138-5p
- hsa-miR-1915-5p
- hsa-miR-206
- hsa-miR-6740-3p
- hsa-miR-892b
- hsa-miR-99b-3p

microRNA set: proline-rich region binding
